# TYW1

Organism: Homo sapiens
Source: miEAA, NPInter precursor

microRNAs (3):
hsa-mir-194-2, hsa-mir-26a-1, hsa-mir-411
